# protein localization to cell surface

Organism: Canis lupus familiaris
Source: Gene Ontology annotations
Aspect: biological process
Evidence codes: IBA biological aspect of ancestor; IEA electronic annotation; ISS sequence or structural similarity

A process in which a protein is transported to, or maintained in, a location within the external part of the cell wall and/or plasma membrane.

Genes annotated directly (4):
- GGA2 (golgi associated, gamma adaptin ear containing, ARF binding protein 2): involved in, IBA; IEA
- CTNNB1 (catenin beta 1): involved in, IEA; ISS
- GGA1 (golgi associated, gamma adaptin ear containing, ARF binding protein 1): involved in, IBA; IEA
- GGA3 (golgi associated, gamma adaptin ear containing, ARF binding protein 3): involved in, IBA; IEA

Genes annotated directly: involved in, IEA (8):
- JAM3 (junctional adhesion molecule 3)
- USP4 (ubiquitin specific peptidase 4)
- VPS54 (VPS54 subunit of GARP complex)
- PTPRU (protein tyrosine phosphatase receptor type U)
- ANGPT1 (angiopoietin 1)
- FGF10 (fibroblast growth factor 10)
- VCL (vinculin)
- RIC3 (RIC3 acetylcholine receptor chaperone)

Identifier: GO:0034394
Synonyms: protein localisation at cell surface; protein localization at cell surface
Parent terms: is a intracellular protein localization
